ydfB iModulon
Escherichia coli K-12 MG1655, iModulonDB, dataset precise1k

Function: Unknown
Category: Uncharacterized
Method: independent component analysis of an RNA expression compendium
Expression variance explained: 0.04%

Member genes:
- ydfB (b1572): uncharacterized protein YdfB
